microRNA set: GO0051298 centrosome duplication
Species: Homo sapiens
Database: miEAA, miRWalk GO mature

microRNAs (55):
hsa-miR-129-2-3p, hsa-miR-17-5p, hsa-miR-18a-3p, hsa-miR-197-3p, hsa-miR-1245a, hsa-miR-302d-3p, hsa-miR-1229-3p, hsa-miR-615-3p, hsa-miR-106b-5p, hsa-miR-744-5p, hsa-miR-30a-5p, hsa-miR-215-5p, hsa-miR-23b-3p, hsa-miR-423-5p, hsa-miR-361-5p, hsa-miR-877-5p, hsa-miR-301a-3p, hsa-miR-155-5p, hsa-miR-652-3p, hsa-miR-103a-3p, hsa-miR-296-3p, hsa-miR-186-5p, hsa-miR-26b-5p, hsa-miR-339-5p, hsa-miR-25-3p,
hsa-miR-99a-5p, hsa-miR-92b-5p, hsa-miR-192-5p, hsa-miR-92b-3p, hsa-miR-30c-5p, hsa-miR-9-5p, hsa-miR-3196, hsa-miR-27b-3p, hsa-miR-181b-5p, hsa-miR-193b-3p, hsa-miR-128-3p, hsa-miR-376a-3p, hsa-miR-18a-5p, hsa-miR-151a-3p, hsa-miR-378a-3p, hsa-miR-877-3p, hsa-miR-100-5p, hsa-miR-10b-5p, hsa-miR-30b-5p, hsa-miR-454-5p, hsa-miR-122-5p, hsa-miR-93-5p, hsa-miR-769-5p, hsa-miR-138-5p, hsa-miR-423-3p,
hsa-miR-1-3p, hsa-miR-146a-5p, hsa-miR-21-5p, hsa-miR-124-3p, hsa-miR-885-5p
